Organism: Arabidopsis thaliana
Source: Gene Ontology annotations
Aspect: molecular function
Evidence codes: IEA electronic annotation; IGI genetic interaction

Genes annotated directly (1):
- EMB3147 (EMBRYO DEFECTIVE 3147): enables, IGI with SGD:S000005747 PMID:32245791; IEA

GO term: [acyl-carrier-protein] S-malonyltransferase activity
Catalysis of the reaction: malonyl-CoA + [acyl-carrier protein] = CoA + malonyl-[acyl-carrier protein].
Identifier: GO:0004314
Synonyms: [acyl-carrier protein] S-malonyltransferase activity; ACP S-malonyltransferase activity
Parent terms: is a S-malonyltransferase activity
